COR-L32
Homo sapiens, Harmonizome dataset Sanger Dependency Map Cancer Cell Line Proteomics

cell line derived from -666 (Catalogue of Somatic Mutations In Cancer)

Link: https://cellmodelpassports.sanger.ac.uk/passports/SIDM00508
Set type: cell line
Association: gene-cell line associations by differential expression of genes across cell lines
Measurement: protein expression by mass spectrometry

Higher abundance (97):
- IFT27 (intraflagellar transport 27)
- GPX4 (glutathione peroxidase 4)
- DTNA (dystrobrevin alpha)
- DCP1B (decapping mRNA 1B)
- SAMHD1 (SAM and HD domain containing deoxynucleoside triphosphate triphosphohydrolase 1)
- SGTB (small glutamine rich tetratricopeptide repeat co-chaperone beta)
- CKAP2 (cytoskeleton associated protein 2)
- ATP6V1D (ATPase H+ transporting V1 subunit D)
- MYL6B (myosin light chain 6B)
- MAP1B (microtubule associated protein 1B)
- CEP41 (centrosomal protein 41)
- TUBGCP2 (tubulin gamma complex component 2)
- PHF2 (PHD finger protein 2)
- HPSE (heparanase)
- LOC101060177
- SMC1A (structural maintenance of chromosomes 1A)
- CACTIN (cactin, spliceosome C complex subunit)
- ATP6V1E1 (ATPase H+ transporting V1 subunit E1)
- PRKAR1A (protein kinase cAMP-dependent type I regulatory subunit alpha)
- SMC3 (structural maintenance of chromosomes 3)
- NAAA (N-acylethanolamine acid amidase)
- TPPP3 (tubulin polymerization promoting protein family member 3)
- PCCA (propionyl-CoA carboxylase subunit alpha)
- NAPG (NSF attachment protein gamma)
- STC1 (stanniocalcin 1)
- ENO2 (enolase 2)
- TPPP (tubulin polymerization promoting protein)
- ZFYVE16 (zinc finger FYVE-type containing 16)
- IRGQ (immunity related GTPase Q)
- GSK3B (glycogen synthase kinase 3 beta)
- ZNRF2 (zinc and ring finger 2)
- CC2D1A (coiled-coil and C2 domain containing 1A)
- SCG2 (secretogranin II)
- RTN3 (reticulon 3)
- CBX5 (chromobox 5)
- GDI1 (GDP dissociation inhibitor 1)
- ISOC1 (isochorismatase domain containing 1)
- SPOCK1 (SPARC (osteonectin), cwcv and kazal like domains proteoglycan 1)
- CCDC88B (coiled-coil and HOOK domain protein 88B)
- RABL6 (RAB, member RAS oncogene family like 6)
- PCSK1 (proprotein convertase subtilisin/kexin type 1)
- ALDH9A1 (aldehyde dehydrogenase 9 family member A1)
- ZFP91 (ZFP91 zinc finger protein, atypical E3 ubiquitin ligase)
- ACSS1 (acyl-CoA synthetase short chain family member 1)
- TOR2A (torsin family 2 member A)
- ABAT (4-aminobutyrate aminotransferase)
- HAGH (hydroxyacylglutathione hydrolase)
- HLCS (holocarboxylase synthetase)
- SH3GLB2 (SH3 domain containing GRB2 like, endophilin B2)
- PPM1F (protein phosphatase, Mg2+/Mn2+ dependent 1F)
- ASS1 (argininosuccinate synthase 1)
- P4HTM (prolyl 4-hydroxylase, transmembrane)
- ANTXR1 (ANTXR cell adhesion molecule 1)
- STX1A (syntaxin 1A)
- CHGA (chromogranin A)
- ASRGL1 (asparaginase and isoaspartyl peptidase 1)
- INPPL1 (inositol polyphosphate phosphatase like 1)
- ERI3 (ERI1 exoribonuclease family member 3)
- APOB (apolipoprotein B)
- XPOT (exportin for tRNA)
- PCCB (propionyl-CoA carboxylase subunit beta)
- SPIN1 (spindlin 1)
- UBQLN2 (ubiquilin 2)
- STXBP1 (syntaxin binding protein 1)
- CAND1 (cullin associated and neddylation dissociated 1)
- CYP24A1 (cytochrome P450 family 24 subfamily A member 1)
- NIPBL (NIPBL cohesin loading factor)
- PTER (phosphotriesterase related)
- CRIP2 (cysteine rich protein 2)
- YAP1 (Yes1 associated transcriptional regulator)
- SMCHD1 (structural maintenance of chromosomes flexible hinge domain containing 1)
- SH3GL1 (SH3 domain containing GRB2 like 1, endophilin A2)
- CDC34 (cell division cycle 34, ubiquitin conjugating enzyme)
- DCTN6 (dynactin subunit 6)
- MAP1S (microtubule associated protein 1S)
- ACYP1 (acylphosphatase 1)
- ATP6V1B2 (ATPase H+ transporting V1 subunit B2)
- TMPO (thymopoietin)
- PRKACA (protein kinase cAMP-activated catalytic subunit alpha)
- HSPA2 (heat shock protein family A (Hsp70) member 2)
- CHMP4C (charged multivesicular body protein 4C)
- GDF15 (growth differentiation factor 15)
- SAMD1 (sterile alpha motif domain containing 1)
- MAZ (MYC associated zinc finger protein)
- ELP2 (elongator acetyltransferase complex subunit 2)
- KLC2 (kinesin light chain 2)
- MAD1L1 (mitotic arrest deficient 1 like 1)
- NAV1 (neuron navigator 1)
- GGCT (gamma-glutamylcyclotransferase)
- ATP6V1H (ATPase H+ transporting V1 subunit H)
- PTBP3 (polypyrimidine tract binding protein 3)
- COPG2 (coat protein complex I subunit gamma 2)
- TCHH (trichohyalin)
- LOC101927523
- MESTP4 (mesoderm specific transcript pseudogene 4)
- ADGB (androglobin)
- NPR2 (natriuretic peptide receptor 2)

Lower abundance (99):
- FTSJ3 (FtsJ RNA 2'-O-methyltransferase 3)
- JADE2 (jade family PHD finger 2)
- MRPS33 (mitochondrial ribosomal protein S33)
- EPDR1 (ependymin related 1)
- UTP15 (UTP15 small subunit processome component)
- EMG1 (EMG1 N1-specific pseudouridine methyltransferase)
- PSME4 (proteasome activator subunit 4)
- MYBBP1A (MYB binding protein 1a)
- CD151 (CD151 molecule (Raph blood group))
- RNF149 (ring finger protein 149)
- NOL7 (nucleolar protein 7)
- TRMT10C (tRNA methyltransferase 10C, mitochondrial RNase P subunit)
- GRHL2 (grainyhead like transcription factor 2)
- UTP18 (UTP18 small subunit processome component)
- MRPS35 (mitochondrial ribosomal protein S35)
- CDK13 (cyclin dependent kinase 13)
- IKBKB (inhibitor of nuclear factor kappa B kinase subunit beta)
- CEBPZ (CCAAT enhancer binding protein zeta)
- ENTPD8 (ectonucleoside triphosphate diphosphohydrolase 8)
- ALDH18A1 (aldehyde dehydrogenase 18 family member A1)
- DHX37 (DEAH-box helicase 37)
- GNB1L (G protein subunit beta 1 like)
- GEMIN6 (gem nuclear organelle associated protein 6)
- SLC1A5 (solute carrier family 1 member 5)
- RBM19 (RNA binding motif protein 19)
- HADHB (hydroxyacyl-CoA dehydrogenase trifunctional multienzyme complex subunit beta)
- FSAF1 (40S small subunit processome assembly factor 1)
- OR8B8 (olfactory receptor family 8 subfamily B member 8)
- ADAMTS2 (ADAM metallopeptidase with thrombospondin type 1 motif 2)
- NOP14 (NOP14 nucleolar protein)
- PLEKHG4B (pleckstrin homology and RhoGEF domain containing G4B)
- FADD (Fas associated via death domain)
- HADHA (hydroxyacyl-CoA dehydrogenase trifunctional multienzyme complex subunit alpha)
- ABCA7 (ATP binding cassette subfamily A member 7)
- MRPS2 (mitochondrial ribosomal protein S2)
- ACOX3 (acyl-CoA oxidase 3, pristanoyl)
- BOP1 (BOP1 ribosomal biogenesis factor)
- PDCD11 (programmed cell death 11)
- IMP3 (IMP U3 small nucleolar ribonucleoprotein 3)
- GNL3 (G protein nucleolar 3)
- GRPEL1 (GrpE like 1, mitochondrial)
- PYCR1 (pyrroline-5-carboxylate reductase 1)
- CD81 (CD81 molecule)
- HTATIP2 (HIV-1 Tat interactive protein 2)
- MRPS25 (mitochondrial ribosomal protein S25)
- YPEL5 (yippee like 5)
- PNPT1 (polyribonucleotide nucleotidyltransferase 1)
- CCDC97 (coiled-coil domain containing 97)
- FGFRL1 (fibroblast growth factor receptor like 1)
- LOC105373961
- PHB2 (prohibitin 2)
- DNAJB14 (DnaJ heat shock protein family (Hsp40) member B14)
- IMP4 (IMP U3 small nucleolar ribonucleoprotein 4)
- PACS1 (phosphofurin acidic cluster sorting protein 1)
- HK1 (hexokinase 1)
- C1QBP (complement C1q binding protein)
- PHB1 (prohibitin 1)
- UTP14A (UTP14A small subunit processome component)
- SCLY (selenocysteine lyase)
- CDK7 (cyclin dependent kinase 7)
- NT5C3A (5'-nucleotidase, cytosolic IIIA)
- GRSF1 (G-rich RNA sequence binding factor 1)
- CCDC51 (coiled-coil domain containing 51)
- AUP1 (AUP1 lipid droplet regulating VLDL assembly factor)
- GATM (glycine amidinotransferase)
- SLC30A7 (solute carrier family 30 member 7)
- LYAR (Ly1 antibody reactive)
- EIF4E2 (eukaryotic translation initiation factor 4E family member 2)
- TMEM126A (transmembrane protein 126A)
- POLR1A (RNA polymerase I subunit A)
- CLPX (caseinolytic mitochondrial matrix peptidase chaperone subunit X)
- WDR74 (WD repeat domain 74)
- RALGPS2 (Ral GEF with PH domain and SH3 binding motif 2)
- SETMAR (SET and mariner transposase domain methyltransferase)
- SLC25A24 (solute carrier family 25 member 24)
- CHMP6 (charged multivesicular body protein 6)
- FXYD3 (FXYD domain containing ion transport regulator 3)
- SRFBP1 (serum response factor binding protein 1)
- NOP16 (NOP16 nucleolar protein)
- WDR36 (WD repeat domain 36)
- ACADS (acyl-CoA dehydrogenase short chain)
- YBX3 (Y-box binding protein 3)
- MGME1 (mitochondrial genome maintenance exonuclease 1)
- MRPS22 (mitochondrial ribosomal protein S22)
- ATP1B3 (ATPase Na+/K+ transporting subunit beta 3)
- KPNA3 (karyopherin subunit alpha 3)
- SUCLG1 (succinate-CoA ligase GDP/ADP-forming subunit alpha)
- ERN2 (endoplasmic reticulum to nucleus signaling 2)
- STX4 (syntaxin 4)
- CREG1 (cellular repressor of E1A stimulated genes 1)
- SCFD2 (sec1 family domain containing 2)
- BRI3 (brain protein I3)
- PYCR2 (pyrroline-5-carboxylate reductase 2)
- RPIA (ribose 5-phosphate isomerase A)
- NIFK (nucleolar protein interacting with the FHA domain of MKI67)
- SRPK2 (SRSF protein kinase 2)
- TOP2B (DNA topoisomerase II beta)
- TMEM192 (transmembrane protein 192)
- RSL1D1 (ribosomal L1 domain containing 1)
